microRNA set: Atg8 ligase activity (GO:0019776)
Species: Mus musculus
Database: miEAA, GO Annotations indirect mature

microRNAs (4):
- mmu-miR-149-5p
- mmu-miR-3105-5p
- mmu-miR-335-3p
- mmu-miR-425-5p
